# Derlin-1 retrotranslocation complex

Organism: Bos taurus
Source: Gene Ontology annotations
Aspect: cellular component
Evidence codes: IBA biological aspect of ancestor; IEA electronic annotation

A protein complex that functions in the retrotranslocation step of ERAD (ER-associated protein degradation), and includes at its core Derlin-1 oligomers forming a retrotranslocation channel.

Genes annotated directly (2):
- RNF139 (ring finger protein 139): part of, IBA; IEA
- SELENOS (selenoprotein S): part of, IBA

Genes annotated directly: part of, IEA (6):
AMFR, DERL1, HM13, SEL1L, SYVN1, VCP

Identifier: GO:0036513
Synonyms: Derlin-1 complex; Derlin-1 protein dislocation complex; Derlin-1 retro-translocation complex; Derlin-1 retrotranslocon; ERAD protein dislocation complex
Parent terms: is a membrane protein complex; is a endoplasmic reticulum protein-containing complex; part of endoplasmic reticulum membrane
